MP_ABNORMAL_CIRCULATING_BILIRUBIN_LEVEL
Mus musculus, MSigDB 2026.2.Mm, Mammalian Phenotype Ontology

any anomaly in the concentration in the blood of the bile pigment bilirubin, normally found in the liver and in red blood cells

Exact source: MP:0001569

Members (251):
1700025G04Rik, 1700030J22Rik, Abcb11, Abcb4, Abcc12, Abcc2, Abcc3, Abcg2, Acmsd, Acsl5, Actl6a, Acy1, Add2, Agbl4, Agl, Ank1, Anp32b, Asb18, Atp11c, Atp13a3, Atp7b, Atp8b1, Baiap2l2, Barx2, Bbs4,
Bcl2l15, Bcorl1, Becn1, C2cd4b, C3, C5ar2, Capn10, Casp4, Cd209b, Cdh20, Cfap107, Chtf18, Clcn1, Clpp, Cog6, Cog8, Col11a2, Cpa5, Crlf2, Csmd3, Csnk2a2, Ctsa, Ctso, Ctu1, Cyp20a1,
Cyp27b1, Cyp4b1, Cyp7a1, Dct, Dcun1d3, Degs1, Dnajc13, Dock6, Dock9, Dusp16, Dynll1, Enc1, Entpd5, Etv6, Fabp1, Fah, Fam114a1, Fbrs, Fbxo42, Fbxo48, Fbxo7, Fech, Fis1, Fndc9, Foxo1,
Fzd8, Galk2, Galnt3, Gcn1, Gdf10, Gfi1b, Gm45837, Gmeb2, Gnb1l, Golga5, Golt1a, Gpbp1, Gpc4, Gpi1, Gpn1, Grin3b, H2-T24, Hadha, Hcfc2, Hk1, Hnf1a, Hnf4a, Ifi27l2a, Ift43, Igfbp6,
Il2, Il6st, Ing2, Inhbb, Irgq, Jag1, Jakmip2, Kbtbd7, Kcnb2, Kctd1, Keg1, Kif12, Krtcap2, Kynu, Lactb, Lama4, Lat, Lca5l, Ldha, Lrp6, Maf, Man2a1, Mansc4, Me2, Mettl6,
Mfsd1, Mgrn1, Mmaa, Mrpl3, Mrpl39, Myo1g, Naa10, Ncoa3, Ndufa1, Nfat5, Nfe2l2, Nr1h4, Nup62cl, Nxn, Or1e1c, Padi4, Parp11, Pbx3, Pcdh18, Pcdh9, Pdcd6ip, Pdss2, Pfkm, Pi16, Pibf1,
Pik3c2a, Pitpna, Pklr, Pkn2, Pla2g7, Pmel, Pofut2, Pon3, Ppp4c, Prelp, Prkab1, Prkag1, Psmc2, Ptpn18, Pus1, Rab3gap2, Rad1, Rapgef2, Rasa3, Rbm4b, Rbpj, Rdx, Reg3b, Rhbdl1, Rint1,
Riok2, Rnf125, Robo3, Rwdd1, Sbspon, Scrn1, Setd6, Sh3bp4, Sh3tc1, Shfl, Sik3, Ska2, Skor1, Slain2, Slbp, Slc10a1, Slc29a3, Slc37a1, Slc44a4, Slc46a1, Slc6a20b, Slco1b2, Smagp, Smarca2, Smc5,
Smg1, Spink12, Spns2, Spred2, Spta1, Sptb, Ssh2, Stoml2, Stt3b, Stx16, Susd6, Syngr2, Tax1bp3, Tbc1d31, Tex2, Thap12, Thoc7, Timm17b, Timm8a1, Tlk1, Tmem115, Tmem127, Tmem37, Tmem63b, Tnks,
Tpi1, Tram1, Trex1, Tspan32, Ttc32, Tulp3, Ube2d1, Unc93b1, Usp33, Usp53, Vcpkmt, Vps51, Wdhd1, Wdr53, Wnt4, Wwox, Ywhab, Zbtb20, Zcchc3, Zdhhc13, Zfand6, Zfp334, Zfp513, Zfp551, Zmynd12,
Znhit2
